Set1C/COMPASS complex
Gallus gallus, Gene Ontology annotations

A conserved protein complex that catalyzes methylation of histone H3. In Saccharomyces the complex contains Shg1p, Sdc1p, Swd1p, Swd2p, Swd3p, Spp1p, Bre2p, and the trithorax-related Set1p; in mammals it contains the catalytic subunit (SETD1A or SETD1B), WDR5, WDR82, RBBP5, ASH2L/ASH2, CXXC1/CFP1, HCFC1 and DPY30.

Identifier: GO:0048188
Synonyms: COMPASS complex; Set1/COMPASS complex; Set1C
Parent terms: is a histone methyltransferase complex
Aspect: cellular component
Evidence codes: IBA biological aspect of ancestor; IEA electronic annotation

Genes annotated directly (4):
- SETD1A (SET domain containing 1A): part of, IEA; IBA
- LOC107050768 (histone-lysine N-methyltransferase SETD1A-like): part of, IEA; IBA
- ASH2L (ASH2 like histone lysine methyltransferase complex subunit): part of, IEA; IBA
- WDR82 (WD repeat domain 82): part of, IBA; IEA

Genes annotated directly: part of, IEA (5):
BOD1L1, DPY30, DYDC2, HCFC2, RBBP5
